# Marfan Syndrome Type 2

Organism: Homo sapiens
Source: Rat Genome Database disease ontology annotations
Evidence codes: IAGP association of genotype and phenotype

Genes annotated directly (2):
- TGFBR2 (transforming growth factor beta receptor 2): IAGP from ClinVar PMID:12202987; IAGP from ClinVar PMID:15235604; IAGP from ClinVar PMID:15731757; 13 more
- TMPO (thymopoietin): IAGP from ClinVar PMID:23861362; IAGP from ClinVar PMID:24033266; IAGP from ClinVar PMID:28492532

Identifier: DOID:9004039
Synonyms: Marfan like connective tissue disorder
Parent terms: is a Marfan syndrome
